Organism: Homo sapiens
Source: Rat Genome Database disease ontology annotations
Evidence codes: IAGP association of genotype and phenotype

Genes annotated directly (2):
- CHRNG (cholinergic receptor nicotinic gamma subunit): IAGP from ClinVar; IAGP from ClinVar PMID:16199547; IAGP from ClinVar PMID:16826520; 3 more
- MYH3 (myosin heavy chain 3): IAGP from ClinVar; IAGP from OMIM; IAGP from ClinVar PMID:16642020; 4 more

Disease: contractures, pterygia, and spondylocarpotarsal fusion syndrome 1B
A contractures, pterygia, and spondylocarpotarsal fusion syndrome that is characterized by contractures of proximal and distal joints, pterygia involving the neck, elbows, fingers, and/or knees, and variable vertebral, carpal, and tarsal fusions and that has material basis in compound heterozygous mutation in the MYH3 gene on chromosome 17p13.
Identifier: DOID:0081322
Synonyms: Autosomal recessive multiple pterygium syndrome; contractures, pterygia, and variable skeletal fusions syndrome 1B; CPSFS1B; CPSKF1B
Parent terms: is a autosomal recessive disease; is a contractures, pterygia, and spondylocarpotarsal fusion syndrome
